# APC Cdc20 Mediated Degradation Of Cell Cycle Proteins Prior To Satisfation Of The Checkpoint

Organism: Homo sapiens
Source: Enrichr library Reactome Pathways 2024
Set type: genes taking part in a curated pathway
Resource: https://reactome.org/download-data

Genes (61):
- ADRM1 (ADRM1 26S proteasome ubiquitin receptor)
- ANAPC1 (anaphase promoting complex subunit 1)
- ANAPC10 (anaphase promoting complex subunit 10)
- ANAPC11 (anaphase promoting complex subunit 11)
- ANAPC15 (anaphase promoting complex subunit 15)
- ANAPC16 (anaphase promoting complex subunit 16)
- ANAPC2 (anaphase promoting complex subunit 2)
- ANAPC4 (anaphase promoting complex subunit 4)
- ANAPC5 (anaphase promoting complex subunit 5)
- ANAPC7 (anaphase promoting complex subunit 7)
- BUB1B (BUB1 mitotic checkpoint serine/threonine kinase B)
- BUB3 (BUB3 mitotic checkpoint protein)
- CCNA1 (cyclin A1)
- CCNA2 (cyclin A2)
- CDC16 (cell division cycle 16)
- CDC20 (cell division cycle 20)
- CDC23 (cell division cycle 23)
- CDC26 (cell division cycle 26)
- CDC27 (cell division cycle 27)
- CDK1 (cyclin dependent kinase 1)
- MAD2L1 (mitotic arrest deficient 2 like 1)
- NEK2 (NIMA related kinase 2)
- PSMA1 (proteasome 20S subunit alpha 1)
- PSMA2 (proteasome 20S subunit alpha 2)
- PSMA3 (proteasome 20S subunit alpha 3)
- PSMA4 (proteasome 20S subunit alpha 4)
- PSMA5 (proteasome 20S subunit alpha 5)
- PSMA6 (proteasome 20S subunit alpha 6)
- PSMA7 (proteasome 20S subunit alpha 7)
- PSMB1 (proteasome 20S subunit beta 1)
- PSMB2 (proteasome 20S subunit beta 2)
- PSMB3 (proteasome 20S subunit beta 3)
- PSMB4 (proteasome 20S subunit beta 4)
- PSMB5 (proteasome 20S subunit beta 5)
- PSMB6 (proteasome 20S subunit beta 6)
- PSMB7 (proteasome 20S subunit beta 7)
- PSMC1 (proteasome 26S subunit, ATPase 1)
- PSMC2 (proteasome 26S subunit, ATPase 2)
- PSMC3 (proteasome 26S subunit, ATPase 3)
- PSMC4 (proteasome 26S subunit, ATPase 4)
- PSMC5 (proteasome 26S subunit, ATPase 5)
- PSMC6 (proteasome 26S subunit, ATPase 6)
- PSMD1 (proteasome 26S subunit, non-ATPase 1)
- PSMD11 (proteasome 26S subunit, non-ATPase 11)
- PSMD12 (proteasome 26S subunit, non-ATPase 12)
- PSMD13 (proteasome 26S subunit, non-ATPase 13)
- PSMD14 (proteasome 26S subunit, non-ATPase 14)
- PSMD2 (proteasome 26S subunit ubiquitin receptor, non-ATPase 2)
- PSMD3 (proteasome 26S subunit, non-ATPase 3)
- PSMD6 (proteasome 26S subunit, non-ATPase 6)
- PSMD7 (proteasome 26S subunit, non-ATPase 7)
- PSMD8 (proteasome 26S subunit, non-ATPase 8)
- RPS27A (ribosomal protein S27a)
- SEM1 (SEM1 26S proteasome subunit)
- UBA52 (ubiquitin A-52 residue ribosomal protein fusion product 1)
- UBB (ubiquitin B)
- UBC (ubiquitin C)
- UBE2C (ubiquitin conjugating enzyme E2 C)
- UBE2D1 (ubiquitin conjugating enzyme E2 D1)
- UBE2E1 (ubiquitin conjugating enzyme E2 E1)
- UBE2S (ubiquitin conjugating enzyme E2 S)
